Organism: Homo sapiens
Source: Harmonizome dataset GO Biological Process Annotations 2015
Set type: biological process

Genes (11):
- AHRR (aryl hydrocarbon receptor repressor)
- ARNT (aryl hydrocarbon receptor nuclear translocator)
- HDAC4 (histone deacetylase 4)
- MUL1 (mitochondrial E3 ubiquitin protein ligase 1)
- PIAS1 (protein inhibitor of activated STAT 1)
- PIAS3 (protein inhibitor of activated STAT 3)
- PIAS4 (protein inhibitor of activated STAT 4)
- RASD2 (RASD family member 2)
- RWDD3 (RWD domain containing 3)
- TOLLIP (toll interacting protein)
- TRAF7 (TNF receptor associated factor 7)

Set: positive regulation of protein sumoylation
Any process that activates or increases the frequency, rate or extent of the addition of SUMO groups to a protein. (Gene Ontology, GO_0033235)
Link: http://amigo.geneontology.org/amigo/term/GO:0033235
